Organism: Rattus norvegicus
Source: Alliance of Genome Resources disease annotations
Evidence codes: IEA electronic annotation

Associated genes (1):
- Mpv17 (mitochondrial inner membrane protein MPV17): implicated via orthology, IEA based on MPV17 (Hsa), Mpv17 (Dme)

Disease: Charcot-Marie-Tooth disease type 2EE
A Charcot-Marie-Tooth disease type 2 characterized by slowly progressive axonal neuropathy primarily affecting the lower limbs with onset in the first or second decades of life that has material basis in homozygous or compound heterozygous mutation in the MPV17 gene on chromosome 2p23.3.
Identifier: DOID:0111559
Synonyms: Charcot-Marie-Tooth disease, axonal, type 2EE; Charcot-Marie-Tooth neuropathy, type 2EE; CMT2EE
Parent terms: is a Charcot-Marie-Tooth disease type 2; is a autosomal recessive disease
